Organism: Homo sapiens
Source: ChEA3 tissue library, heart
Content: genes co-expressed with the factor in samples of this tissue

Co-expressed genes (300):
FAM124B, GLCE, LRRC70, CD93, AC003080.4, ERG, RP11-460N11.2, DDX18P5, PECAM1, SULT1B1, RP4-814D15.2, RP11-106E7.1, TM4SF18, THSD7A, RAC1P2, MTCYBP32, MTCYBP3, DPRXP1, RP11-775J23.2, AC007790.4, CALCRL, TNRC18P1, RPL9P32, GJA1P1, CTC-451P13.1,
BNIP3P4, RP11-451F14.1, ADGRL4, HSPA8P19, RP11-512F24.1, AC083862.6, BMX, HNRNPA1P10, FOSL1P1, RPS23P8, SPATA2P1, SUMO2P1, GAPDHP59, HNRNPA1P50, RP11-111F16.2, R3HDM2P1, MTND4P23, IL6STP1, CYLC2, ZNF962P, AC073109.2, AC012513.4, MC2R, HHIP, CYCSP45,
RPL7P18, RPL29P11, RP11-445J14.1, RPL21P120, MOBP, RP11-631M21.7, RP11-170N16.2, RP11-426K3.1, ZNF355P, HNRNPA3P11, TAF9BP1, RPL21P28, RP1-169K13.3, HNRNPA3P10, SNRPEP6, RPL17P43, TNFSF18, RPL17P33, RPL12P2, HSP90B2P, MTND5P25, MTND1P36, NDUFA9P1, BCAP31P1, PRB1,
RP11-447H19.3, RP13-210D15.8, MTCO2P15, MAPRE1P1, OLA1P1, RPEP1, HNRNPA1P63, AP000275.65, DCAF13P3, RP11-84H6.1, MYCT1, SCOCP1, THAP12P3, RPS17P13, GOLGA6L2, KCTD9P5, RP11-157L3.11, RP11-241J12.3, MTCO1P40, RP11-92K2.2, RP11-340I6.6, RPS26P47, TMCC3, KDR, RP11-342F17.1,
CACYBPP2, RP4-591B8.2, SERBP1P1, RP5-1053E7.3, FNTAP2, HNRNPA1P42, MTATP6P15, RP11-2H8.4, AC108868.3, GS1-257G1.1, APOOP5, POM121L14P, HNRNPA1P25, AC083873.4, RP11-558O12.1, RP11-680L20.1, RP11-548K12.1, ZBTB8OSP1, CXADRP2, RP4-775C13.1, FAM180B, FREM3, RP11-767L7.2, RPL17P44, HTR5BP,
VPS35P1, PRAMEF1, RPL5P9, EMCN, MTND5P14, SETP4, OR52B6, YBX1P4, AC002310.17, NXPE4, NHP2P2, HSPD1P10, ELK4, MUC15, HMGB3P10, MTCO1P24, RP11-777J24.1, UTRN, RP11-173A8.2, PPIAP11, HAUS6P3, RNF133, NPM1P5, RP11-819M15.1, TCF4,
RP11-38C17.1, NPM1P48, ARB2BP, WDR82P1, RP11-36C20.1, RPSAP45, TAS2R10, SEPTIN14P12, RP11-305B6.1, AC016894.1, BLZF2P, RP11-19G24.1, GOLGA6L22, PSMC1P2, RPL23AP35, RP11-18M17.1, MTND4P16, RP11-206F17.2, EIF4EP2, RP11-751L19.1, AC092881.1, YTHDC2, OR4A7P, RP11-136F16.2, RP11-54I5.1,
RPL9P7, RPS3AP40, MTND2P26, ST13P19, RP11-307L3.2, ADGRG4, RPL5P3, LL0XNC01-39B3.1, RPS3AP6, RPL15P20, ERVFRD-3, RP11-90H3.1, TM6SF1, RPL7P44, RPL3P10, SEC14L1, OR7E128P, PIWIL3, RP11-456P18.2, RP11-57B24.1, CFAP126, PLA2G7, RPL23AP95, HSPA8P16, EIF5P1,
AC104297.1, C3orf49, ESM1, RP11-134K13.2, AC015688.3, RP11-409C19.2, TAS2R9, AP000281.1, OR7E2P, RP11-693N9.2, TARM1, RP11-280O24.3, RPSAP55, HMGB3P9, RP11-367G18.2, TMX2-CTNND1, BMPR2, AC004980.10, HNRNPA1P67, SLC10A2, RPL26P19, HMGB1P44, RP11-1109M24.14, AC009487.6, RP11-566K19.12,
MGAT4A, VDAC1P11, TAS2R20, TAS2R31, HMGB1P23, RP11-140L24.4, RP11-192M23.1, RP11-384B12.2, LDB2, EEF1A1P22, TVP23CP2, L34079.2, FTH1P3, EFCAB14, AC012066.1, METTL15P3, OR4A1P, HSPD1P16, FOXO1, EEF1A1P3, AC078899.1, AC020983.5, RP11-411G7.2, SETP22, RP1-232L22__B.1,
MMEL1, RP11-391L3.5, MAPK6P3, RP11-700P18.1, STYK1, ZNF705G, GAPDHP73, NOL8P1, RP11-83A24.1, CNOT6L, CBX3P1, CHTF8P1, RPL7P7, RP11-183G22.1, GS1-44D20.1, L3MBTL3, RPL7AP6, PRB4, MTCO1P25, RP11-778J16.2, EXOSC3P1, HNRNPA1P36, RP11-701I24.1, SSX5, CCDC27,
SUMO1P3, APLN, RP11-318A15.7, AC107982.4, ATP1B3P1, RP11-812I20.2, RGPD4, RP11-1134I14.2, FNBP1L, RP11-182I10.2, OR56B2, PTPRB, TNP2, FAM169BP, IMPG2, HOXB13, GLRA3, RP11-3D23.1, TIGIT, XKR9, RPL7P52, RDX, SPMIP3, PREX2, HNRNPA3P12

Transcription factor: NR5A2 (nuclear receptor subfamily 5 group A member 2)
